Leishmania major Proteasome (Leishm Proteasome)
Therapeutic Target Database, clinical trial target



Drugs by highest clinical status
Phase 2: LXE408
